Organism: Danio rerio
Source: Gene Ontology annotations
Aspect: biological process
Evidence codes: IBA biological aspect of ancestor; IEA electronic annotation

Genes annotated directly (1):
- hibch (3-hydroxyisobutyryl-CoA hydrolase): involved in, IBA; IEA

GO term: L-valine catabolic process
The chemical reactions and pathways resulting in the breakdown of L-valine.
Identifier: GO:0006574
Synonyms: valine breakdown; valine catabolism; valine degradation
Parent terms: is a branched-chain amino acid catabolic process; is a proteinogenic amino acid catabolic process
